# HELLP syndrome

Organism: Danio rerio
Source: Alliance of Genome Resources disease annotations
Evidence codes: IEA electronic annotation

A severe pre-eclampsia characterized by hemolysis, elevated liver enzyme and low platelet count.

Associated genes (5):
- adamts13 (ADAM metallopeptidase with thrombospondin type 1 motif, 13): marker via orthology, IEA based on ADAMTS13 (Hsa)
- cd40lg (CD40 ligand): marker via orthology, IEA based on CD40LG (Hsa)
- erbb2 (erb-b2 receptor tyrosine kinase 2): marker via orthology, IEA based on ERBB2 (Hsa)
- fas (Fas cell surface death receptor): marker via orthology, IEA based on Fas (Rno) | implicated via orthology, IEA based on FAS (Hsa)
- faslg (Fas ligand (TNF superfamily, member 6)): implicated via orthology, IEA based on FASLG (Hsa) | marker via orthology, IEA based on Faslg (Rno)

Identifier: DOID:13133
Synonyms: hemolysis, elevated liver enzymes, lowered platelets
Parent terms: is a severe pre-eclampsia; is a syndrome
